Transcription factor: FOXP2 (forkhead box P2)
Species: Homo sapiens
Database: ChEA3 tissue library, circulatory
Content: genes co-expressed with the factor in samples of this tissue

Co-expressed genes (300):
SEC14L6 NPFFR1 KIR3DX1 RP11-307A17.2 CA5B NCOA1 PLXDC1 TOGARAM2 C3orf70 CHRNA7 GPLD1 HYKK LRRC74B TMEM236 GPR83 ZNF713 ZNF660 MCF2L2 ZNF273 ARIH1 SUZ12P1 ZNF493 CA5A HSPBAP1 ZNF385D
ZNF891 GPM6B SLC14A2 RREB1 SAG ZNF652 NCMAP ATP1B2 PIAS2 SFXN2 ZNF527 ZBTB20 GYG2P1 METTL21A C12orf60 FAM221A NANOG CROCCP3 ZNF665 NUGGC MMS22L MDM4 ERBB3 PGBD4 ZNF674
PDE6A PEG3 CTC-281F24.3 FRRS1L GDAP2 TSPAN19 LCN15 RP11-15J10.8 TFAP4 SEPTIN14 WNT2B EML6 CYP3A5 RP11-648O15.1 ZBP1 TCEANC CTCFL RGMA ETNK1 CREB5 ZNF382 UQCRHL AKAP5 SLC4A5 AMY2B
HLA-DQA1 TNRC6B PRDM7 RFTN2 ASPA SCIN ADCY2 AC156455.2 VASH2 TRAPPC2 RP5-1000K24.2 SLC30A2 HYCC2 RP11-111M22.2 ASB3 ZNF556 GPR85 PTCHD1 MEIOC FBXL20 XPNPEP3 CCR4 ANKRD20A19P KLHL33 ZNF566
C2orf81 DPY19L1P1 SLC27A5 RC3H1 OPRD1 XKR4 CFAP92 RP11-169L17.3 RP11-10O17.1 UGT1A1 NOVA1 SEC14L5 ZNF383 ZNF826P ANKS4B ZNF8 ZNF662 B3GAT1 RSKR CATSPER2 ZNF568 FBXO48 GIPR SACK1F ALG10B
TRMT9B TMEM33 PDE1B GLB1L3 HACE1 CATSPERG C5AR2 SYT16 SH2D3A DCHS2 ZNF680 LRRC19 WDR31 CHDH RP5-1198O20.5 PTBP2 ADGRD2 TLK1 CDC20B ZC3H12D SRGAP1 RPS6KA5 CEP43 CAPS ZNF345
ACSF3 CFAP97D1 ZBTB8B LILRA2 C15orf40 GADL1 ZNF835 AC008132.13 CSMD3 RO60 ATXN3 GSTO2 INO80D GANC EPS15 EXOSC6 SLC24A4 SMYD4 VENTX PAPOLG FAM9C GTF2IRD2 GCNT3 GATM DMAC2L
SDK2 AC007040.11 FAM227A CHRM5 SLC30A4 STXBP4 FBXO27 MYO15A MRPL42 ABRAXAS1 ZNF333 AVPR1A ZNF37BP ZNF969P TRIM72 CYP4F8 PCDHB11 EMSY ZNF7 KCNV1 ILDR2 ZKSCAN3 KIAA0825 ETFBKMT CNTNAP2
TRIM73 STARD9 ZNF100 RNASEH2B KCNA7 EFCAB6 FGFR2 MYO18A LILRB5 SNX27 RUFY2 GREB1 ADGRF1 ZNF431 CD209 TCEANC2 DENND2C PRRG4 NT5DC3 SYT15 FZD3 ZNF793 SCAND2P TSHZ2 DNAL1
NUBPL ZNF70 ZDHHC15 CCDC30 ZNF101 LCLAT1 RPP14 AP003068.18 ZNF224 ALG14 TTC39B TVP23A C5AR1 KIF6 SLC24A2 NIBAN3 ZNF43 CFAP221 ZNF490 MSL2 CHST12 CYB5R5 RBPJ BACH2 CD300LG
TSLIG3C POU5F2 ZNF200 PLEKHA5 RNF157 NFIA NAPB MGAT4C CD37 TRIM38 CD38 NAALADL2 SSBP2 AMD1P4 CTD-2311M21.2 ZC3H12B TPTE2P2 ZNF714 BDH1 SPN AC000367.1 GRAMD4P3 WDR17 ABHD18 ESR2
SLC35E3 EFCAB3 PPARG HECA CAMK1D INPP5B CDKL1 RHD ZNF788P DNAH7 AP4S1 C12orf76 CARF ZBTB25 RFFL TLCD2 PCDHA10 UPB1 ACSS3 POU2F1 NAPG MOGAT3 IZUMO1 IL15 COL28A1
